Organism: Homo sapiens
Source: DSigDB
Evidence: PubChem bioassay activity

Targets (22):
- ALDH1A1 (aldehyde dehydrogenase 1 family member A1): Potency 22.3872 uM
- AR (androgen receptor): Potency 1.0964 uM; AR Potency (uM) 2.34203 uM; Potency 2.7306 uM; Potency 3.378 uM
- ATAD5 (ATPase family AAA domain containing 5): Potency 1.2538 uM; Potency 2.8184 uM; Potency 5.6007 uM; Potency 8.1961 uM
- CYP19A1 (cytochrome P450 family 19 subfamily A member 1): Potency 8.6349 uM; Potency 13.3332 uM
- GMNN (geminin DNA replication inhibitor): Potency 3.1623 uM
- HBB (hemoglobin subunit beta): Potency 1.2589 uM
- HTT (huntingtin): Potency 12.5893 uM
- IDH1 (isocitrate dehydrogenase (NADP(+)) 1): Potency 1.636 uM
- MDM2 (MDM2 proto-oncogene)
- MDM4 (MDM4 regulator of p53)
- MITF (melanocyte inducing transcription factor)
- NCOA1 (nuclear receptor coactivator 1)
- NCOA3 (nuclear receptor coactivator 3)
- NFE2L2 (NFE2 like bZIP transcription factor 2): Potency 1.3685 uM; Potency 1.5355 uM; Ratio Potency (uM) 1.7903 uM; Potency 1.8834 uM
- NR1H4 (nuclear receptor subfamily 1 group H member 4)
- NR3C1 (nuclear receptor subfamily 3 group C member 1): Potency 1.7376 uM; Potency 3.0107 uM; Potency 5.6234 uM; Potency 7.9433 uM
- NR5A1 (nuclear receptor subfamily 5 group A member 1)
- NR5A2 (nuclear receptor subfamily 5 group A member 2)
- PRNP (prion protein (Kanno blood group))
- SMAD3 (SMAD family member 3): Potency 11.2202 uM
- TDP1 (tyrosyl-DNA phosphodiesterase 1): Potency 2.5119 uM; Potency 3.1623 uM; Potency 6.6838 uM; Potency 7.3078 uM
- THPO (thrombopoietin): Potency 3.1623 uM

Compound: 5-azacytidine
